# omega-amidase activity

Organism: Xenopus tropicalis
Source: Gene Ontology annotations
Aspect: molecular function
Evidence codes: IBA biological aspect of ancestor

Catalysis of the reaction: a monoamide of a dicarboxylic acid + H2O = a dicarboxylate + NH4+. Substrates include 2-oxosuccinamate and 2-oxoglutaramate, which get converted to oxaloacetate and 2-oxoglutarate, respectively.

Genes annotated directly (1):
- nit2 (nitrilase family member 2): enables, IBA

Identifier: GO:0050152
Synonyms: w-amidase activity
Parent terms: is a hydrolase activity, acting on carbon-nitrogen (but not peptide) bonds, in linear amides
